enlarged brain ventricles
Mus musculus (genes given as human orthologs), Harmonizome dataset MPO Gene-Phenotype Associations

increased size of one or more of the four communicating cavities within the brain that are continuous with the central canal of the spinal cord (Mammalian Phenotype Ontology, MP_0011380)

Link: http://www.informatics.jax.org/searches/Phat.cgi?id=MP:0011380
Set type: phenotype
Association: gene-phenotype associations from phenotyping studies of knockout mice
Measurement: association by various assays depending on phenotype

Genes (88):
USP18, SOX2, PATZ1, ARX, CACNA1C, FZD3, KIDINS220, ANK2, HSD17B2, WASF1, VAC14, PTPN9, ATF2, RPS6KA5, CDON, HSF2, ANP32B, VANGL2, DNAH5, TEAD1, CLCN3, CHL1, AGA, NPAS3, PHGDH,
ASPA, SLC17A6, MARCKSL1, ITGB8, CHN1, RND3, SCN8A, NFIX, PROS1, PDE11A, BRD7, EFHC1, NR2E1, AK7, KIF2A, DSCAM, ARNT2, B4GALT2, CD247, HTT, LUZP1, NFIB, FES, SRGAP3, ZNF423,
BBS4, TUBB2B, L1CAM, IFT172, FGFR2, MAP1B, LBR, OTC, ASPM, PAFAH1B1, BBS1, HYDIN, COL18A1, COL4A1, NRDC, PRNP, TSKU, RPS7, PLXNB2, MAPK8IP3, SLC25A12, ADGRA2, EIF4H, CDK5RAP2, BBS2,
CFL1, AP4E1, MKKS, ATXN1L, BASP1, MKS1, DNAAF2, FGFRL1, CABLES1, SDCCAG8, RB1, ZIC2, ATP1B2
